# PTPN21

Organism: Homo sapiens
Source: miEAA, NPInter mature

microRNAs (26):
hsa-miR-1323, hsa-miR-136-3p, hsa-miR-143-3p, hsa-miR-19a-3p, hsa-miR-19b-1-5p, hsa-miR-219a-2-3p, hsa-miR-3121-3p, hsa-miR-3123, hsa-miR-338-3p, hsa-miR-373-3p, hsa-miR-4325, hsa-miR-501-3p, hsa-miR-502-3p, hsa-miR-508-3p, hsa-miR-515-3p, hsa-miR-519e-3p, hsa-miR-545-3p, hsa-miR-548a-3p, hsa-miR-548d-3p, hsa-miR-548e-3p, hsa-miR-548o-3p, hsa-miR-577, hsa-miR-592, hsa-miR-615-3p, hsa-miR-616-3p,
hsa-miR-885-3p
